Organism: Homo sapiens
Source: ChEA3 tissue library, brain
Content: genes co-expressed with the factor in samples of this tissue

Co-expressed genes (300):
RP11-1E11.2, GS1-388B5.3, C19orf48P, ZNF877P, AC006328.1, AC012005.2, RP11-1006G14.5, RFPL4AP3, CYP2D7, SNHG32, CSPG4P4Y, MEMO1P4, RP11-478C6.1, RP11-295P22.2, IL32, RP11-1K3.1, YME1L1P1, CSKMT, CSPG4P3Y, RP1-212G6.4, MBD3L2, BHLHE23, RP5-837O21.2, GABARAPL3, ABCB5,
RP11-438P9.1, SCAND3, TMEM107, RP11-262H14.5, FNDC7, TMC5, C16orf90, CTD-3162L10.5, AC011295.1, SAMD13, BCAP31P2, GFY, ADCY9, HES7, TRIM43, FAM201B, H4C1, ADGRE3, BANK1, C19orf67, OAZ3, HMGN2P21, NDUFS7, STBD1, RP11-540D14.8,
RBMXL3, HS3ST6, RP11-341D18.6, NANOS3, CTD-2555K7.3, CSNK1A1P1, SLC31A2, ZNF75A, SETP5, RP11-147B8.1, CTC1, RP11-304F15.5, TRGV5, OSBPL10, F8A2, P2RX1, H4C8, RP11-476I15.6, FEM1AP2, GPR39, DUSP15, ALKAL2, LRIT2, VEZF1P1, CH507-210P18.3,
SHOX2, SCUBE2, RP11-196G11.1, GDAP1L1, RP11-330H6.5, HMX1, RP11-316E14.2, HTR3A, OR7A19P, RP11-488L18.4, OR7E33P, LBX1, CDC42EP2, ANO7L1, SF3A3P1, C16orf86, OR7E89P, PCDHB8, RP11-112L18.1, RP4-614C10.3, RP11-94D20.1, H3C7, KB-226F1.4, TPTE2P2, FAM220BP,
AQP10, H2BP2, DBP, SLC22A20P, OR4R1P, RPS4XP23, RP11-763B22.3, RP11-541E12.1, PHB2, PDLIM3, IRF3, RP11-100E13.3, LDC1P, EIF1P2, RP11-137D19.1, RP11-701H24.9, PMS2P2, H3C10, RIPPLY2, UBE2Q2P16, CCDC142, CH17-248H7.3, H2BC6, GAB4, H2BC11,
ISX, EIF4A1P3, RPS20P10, RIMBP3B, MCIDAS, RP11-147L13.7, BTF3P2, PHOX2A, AC003002.6, RPL23AP91, FGF4, FAM220CP, AC004951.5, SIAE, CTD-2550O8.7, ARMC1, SLC25A20, POU2AF2, MPL, EIF1, NHLH2, GPRC5C, UBE2F, ST13P5, RP5-862P8.3,
GPRASP3P1, RP11-444J21.2, B3GNT8, GATA4, PIP5K1P1, TMEM238, CEACAMP2, AC016831.3, NPM1P14, RP11-22N12.2, TRMT44, RP11-111F5.5, H2BC7, AMER3, RP11-51L5.2, H3C11, KLHL2P1, HTR6, KLK1, RTN2, GPR142, MAD1L1, ZKSCAN7, ZC3H13, MAJIN,
RP11-108K14.8, PCDHB15, RABGGTB, ZBTB7C, RP1-34B20.21, RASD1, MAB21L1, TNFSF13B, GCK, ULBP2, DNAJB12, C4orf33, ATAD3C, TMEM95, RP11-114H24.4, NOP56, BEST1, H3C8, BLTP3A, PMS2P7, OR1F1, TERF1P1, H2AC6, SCRT1, CTD-2006C1.13,
ZNF622, H2AC8, RP13-401N8.3, FMC1, HMGN1P4, OXCT2, MAGED4, PLET1, VWFP1, RP11-301M17.1, H4C2, CYP2D6, TRIM49D2, RP11-483K5.2, ALPG, EEPD1, ARL9, EPYC, UBAC1, ENDOG, FO538757.2, RPL31P50, RBMS1P1, RP11-7F18.1, TRIM43B,
H2BC8, RPL27AP, H2BC26, H4C11, RP11-1O7.1, H2BC17, HRH1, ZNF544, STAG3, WBP1, SETP8, RAD1P2, GLRX, TWF1P1, H2BC12L, RPL31P63, CIMAP2, SNRPCP6, MMP27, NKAIN4, DEFB124, DIDO1, CD163L1, RPL21P42, SH2D3A,
CD83, GADD45G, SLC47A1, CHST8, AC027612.1, CTD-2583A14.10, RAC1P5, ATF3, ADCK5, IFITM10, RP11-178A10.3, MTCO1P18, RP11-549A6.1, RP11-304C16.2, HSF1, FAM166AP4, RPSAP68, XKR7, AC092155.1, HES2, FBXL14, COMTD1, PFAS, CFAP418, RARRES2P1,
H3C13, RPL14P3, ZNF48, RAB37, SLC66A1, OR2L8, MEI4, WASF4P, CH17-13I23.3, ASTL, RP11-182E14.1, HLCS, RP11-560I19.2, SEPTIN7P9, LIPT2, UBALD2, CD101, RPL23AP8, POU4F2, EGR2, H4C9, RP11-14K2.1, ZNF646, EPM2A, RP11-358L22.2

Transcription factor: NRL (neural retina leucine zipper)
